PMC7136968-EMMM-12-e11466-s004.xlsx-GeneSets-CAF Down - Lung CAF Vs Lung FB - GSE22862
Homo sapiens, Enrichr library Rummagene signatures

Study: PMC7136968, GSE22862
Set type: gene sets mined from supplementary tables of open-access papers
Resource: https://rummagene.com/

Labelled down (272):
ABCA8, ABCC4, ABTB3, ACAD11, ACP3, ACP6, ADAMTS15, ADAMTS3, ADAMTS8, ADGRG6, AKAP6, ALDH1A3, ALDH2, ANK2, ANO4, APOBEC3B, APOBEC3D, APOBEC3F, APOBEC3G, APOBEC3H, AQP1, ARHGAP28, ARHGAP42, ARHGAP6, ASPA,
ATP8A1, B3GALT1, BANF1, BCHE, BMP2, BMP4, BRINP3, BTBD8, CADPS, CAPS2, CAT, CHEK2, CHRDL1, CKB, CLEC3B, CLU, COL14A1, COL4A5, COL4A6, CPM, CREB5, CROT, CTR9, CXCL12, CYP2S1,
DCLK1, DIRAS1, DPY19L3, DTNA, DUSP16, DZIP3, EML1, EPHA4, EYA4, FGF10, FGF14, FGFR4, FGL2, FHL1, FILIP1, FLRT3, FOXF1, FOXP2, GAL, GALNT12, GALNT18, GCNT2, GDF10, GEMIN8, GHR,
GLCE, GLDN, GNG2, GPM6B, GPX3, GRK5, GRTP1, GTF2IRD1, GUCY1A1, GUCY1B1, H1-3, H1-6, HIPK2, HLA-DMA, HMGCLL1, IGF2BP3, IGSF10, IL31RA, IL6R, ITGA7, ITPKB, JUP, KAZALD1, KCNH5, KCNJ11,
KDM4D, KDM4E, KDM4F, KLF4, KLHL13, KLHL23, KLHL41, KREMEN1, LAMP5, LIFR, LIMD1, LPCAT1, LRCH2, LRFN5, LRIG1, LRRC49, MAN1C1, MANSC1, MAOB, MAP2K6, MASP1, MATN2, MBNL3, MDK, MED12L,
MEIS2, MGST2, MID1, MIPEP, MMD, MPP1, NAP1L2, NCAM1, NDP, NFIA, NOVA1, NR1H3, NTS, NUDT10, NUDT11, OR5AK2, OR5AK3P, P2RY1, PALMD, PBX1, PCTP, PDE3B, PDK4, PGM5, PHYHD1,
PLAT, PLCB1, PLCD4, PLP1, PPARG, PRKAA2, PRKAR2B, PRKX, PRKY, PROS1, PRRC2B, PRSS35, PRUNE2, PTBP2, PTGER2, PTPN3, RAB11FIP1, RAB3D, RAPGEF4, RARB, RARRES1, RASL11A, RASL12, RGS2, RIDA,
RNF128, RNF208, RORB, RPS6KA6, RRAD, S1PR3, SALL2, SAMHD1, SCARA3, SCN4B, SELENBP1, SEMA3B, SEMA3E, SEMA4B, SESN3, SIAE, SIPA1L2, SIX1, SLC18B1, SLC25A21, SLC51B, SLC6A15, SLC9A9, SLCO2A1, SLITRK6,
SMAD3, SNCA, SNN, SOCS1, SOX5, SPON1, SPRR2A, SPRR2B, SPRR2D, SPRR2E, SPRR2F, SPRR2G, SPRY1, SSBP2, SSH2, STKLD1, SYNE3, TACC2, TAF9B, TARS3, TAS2R19, TAS2R20, TAS2R30, TAS2R31, TAS2R33,
TAS2R36, TAS2R43, TAS2R45, TAS2R46, TAS2R50, TBX2, TBX3, TBX4, TCF12, TCIM, TEC, TEX15, TGFBR3, TIA1, TIMP4, TLCD4, TMEM100, TMEM131L, TMOD1, TNFRSF19, TNIK, TNXA, TNXB, TOP1, TPPP3,
TRAFD1, TRERF1, TRO, TSLP, TXNDC2, USP18, USP41P, USP44, VAMP4, WDR17, WDR36, ZC4H2, ZNF107, ZNF208, ZNF280C, ZNF462, ZNF521, ZNF711, ZNF729, ZNF91, ZNF99, ZSWIM3
